Organism: Rattus norvegicus
Source: Gene Ontology annotations
Aspect: biological process
Evidence codes: IMP mutant phenotype; ISO sequence orthology

Genes annotated directly (1):
- Gck (glucokinase): involved in, IMP PMID:16443775

Shown not to apply (1):
- Ubtf (upstream binding transcription factor): involved in, ISO

Further genes annotated to more specific terms (3):
Pih1d1, Smarca4, Smarcb1

GO term: regulation of glucose mediated signaling pathway
Any process that modulates the frequency, rate or extent of glucose mediated signaling pathway.
Identifier: GO:1902659
Synonyms: regulation of glucose mediated signalling
Parent terms: is a regulation of signal transduction
Regulates: regulates glucose mediated signaling pathway
Child terms with annotated genes: positive regulation of glucose mediated signaling pathway (3)
